Organism: Homo sapiens
Source: Harmonizome dataset TargetScan Predicted Nonconserved microRNA Targets
Set type: microRNA
Association: target gene-microRNA associations predicted using nonconserved miRNA seed sequences
Measurement: association by computational motif search

Genes (317):
TEP1, HDAC9, CENPC, AVIL, CD200R1, PCCA, ZNF675, ANKRD7, TPM1, TIMD4, ANO7, ABHD17B, ADAM22, BTBD1, SPDYA, TIGIT, ETNPPL, NFIB, HIPK1, SLC26A7, DNASE2, ZNF257, PGM2, HELZ, CIAO2A,
TMLHE, FZD1, CLGN, DPY19L2, CAPSL, ADSS2, GBP2, AMER3, PHYHIPL, MATCAP2, MS4A3, RBFOX3, UFL1, HBS1L, MDH1B, ZNF43, MEAK7, NMNAT3, GAD2, SON, TRAPPC11, TDRD6, HSPBAP1, KCNJ6, ITM2B,
NCOR1, LPAR4, NPVF, SLC41A2, DLK1, OR2L2, CLYBL, AMZ2, SUCLG2, EGFR, ZNF326, LOC100505549, PTPRZ1, MCTP1, EFHC1, RNF19B, AGO4, AGBL2, ITCH, ING1, ZNF516, STAM2, CUL4A, CELF5, LINC03122,
RAPGEF6, EFCAB12, POF1B, STXBP5L, ADGRG2, PPP2R2A, RSU1, METTL4, SLC12A3, TEK, PSMA2, LRIG3, SERPINE1, SPRY4, DYRK2, B3GALNT1, TSHZ1, RAB28, JAK1, GTF3C4, CPNE8, ZNF667, CEP63, UPF3B, UTP14C,
PYGL, CARD14, DNAJB14, ZNF182, ADAT2, SMC1B, GULP1, TTPAL, DHX36, SLC26A11, ZNF365, FAM177A1, EOLA1, PAK1, SPRYD4, ZNF614, VGLL3, PLCL1, SCEL, TSPAN12, CDC14A, MAGI1, SLC1A5, ZNF607, SPTA1,
IL26, DUSP6, LONRF3, LMBRD2, DCLK3, TRIL, ARHGAP31, RFT1, TMEM232, SPATA31D3, NETO2, APOLD1, LCMT2, AIMP2, BBIP1, TRMT13, SIGLECL1, ATAD1, CEP43, TTN, SLC39A14, MYO1F, MID1IP1, EIF4E3, FAM169A,
FLT1, NSG1, SEMA6A, IFNA8, MVK, ZCCHC8, MAP3K13, ARSB, GNLY, VCF2, TAC1, P2RX5, CFAP74, CMTM8, H3-5, OR51E1, TMEM126B, PGR, CHST10, ZNF350, AMIGO2, LAMTOR3, AK3, TMEM127, WDR36,
UCHL5, ZNF142, ACADSB, WDR35, MPRIP, EMILIN2, LOC100130451, DEXI, RELL1, COX7A1, RABEP1, NPFF, PPP1R3A, GUF1, MYO1B, ANKRD34B, PPP4R3B, SLC2A13, GRIA2, RAPH1, WASHC4, CARMIL1, CCNDBP1, VTA1, ARL14EPL,
CDH22, ARL8A, FRK, AMBN, POC1B-GALNT4, EPHA2, SEMA3C, STARD7, FAM168B, STAT5B, GIMAP4, PCDHB6, CHUK, SLITRK4, UNC50, GPATCH2, ANKRD30A, GALNT4, ANO5, KISS1R, NDNF, MYPN, KIAA0825, SLC20A1, ABI1,
PAK2, LRP2BP, CERT1, FGFR1OP2, PLEKHA8, STARD5, DYNC1LI2, ZNF674, PTHLH, B3GNT5, LSM5, HSPA5, ZMIZ2, PPP1R12A, CENPN, LYST, INSM2, MMACHC, ZNF491, GPR26, ERMN, SEC31A, CDS1, SREK1IP1, C16orf82,
KBTBD8, VHL, DNAJC5B, SUFU, ZNF395, ASB2, ECHDC1, USP37, SH3GLB1, AIDA, IDNK, SUCO, GATAD2A, BEND7, NPY5R, SYNC, KLHL8, TBX3, RRP15, SPATS2L, CMSS1, SKA1, GRM8, ZNF587B, EYA4,
ZKSCAN2, C20orf203, CEP57, PEAR1, ZDHHC7, RSPH4A, PKHD1, ZNF518A, PTH2R, ABCC9, LRSAM1, PDE3B, PPP2CA, LRRTM4, BTF3L4, CLLU1, IL13RA1, GSTA4, SZT2, MIA3, FRAS1, NEB, AKAP4, ADGRL4, PHLDA1,
SCN3A, AGRN, PPP1R15B, SAMD9L, ZNF696, RUBCNL, NCAPD3, CSNK1G3, PHF6, DCAF4L2, ANKRD13A, MFAP3, TRIM37, NAPB, PRKAR1B, LSMEM1, CEACAM1

Set: hsa-miR-514b-3p
Link: http://www.targetscan.org/cgi-bin/targetscan/vert_70/targetscan.cgi?mirg=hsa-miR-514b-3p
